# inner portion of medial ganglionic eminence

Organism: Homo sapiens
Source: Harmonizome dataset Allen Brain Atlas Prenatal Human Brain Tissue Gene Expression Profiles
Set type: tissue
Association: gene-tissue associations by differential expression of gene across tissues
Measurement: gene expression by microarray

High expression (1643):
STK24, CRISP1, HMGB1P16, GPT2, POLA1, NTN4, ORC6, HMGB1P1, PARPBP, LIMD1, OAS3, CENPL, FBXO24, ATRIP, EIF2AK3, LYPD4, HMGB1, MBIP, MACROH2A1, CDK6, HPDL, CDK2, DUT, AMMECR1, MGARP,
FAM223A, LIG1, H2AZ2, GLCCI1, PCNA, TYRO3, CHCHD3, RNASEH2A, BAG2, RNASEH2B, PLK4, TOPBP1, TMA16, CLCC1, RNF26, FANCG, SGO1, LMNB2, TMEM18, CCNE2, TMEM106C, FBXO5, MCM5, ITPRIPL1, HES5,
DTYMK, GPSM2, STK39, H2AZ1, RBM14, NRF1, RECQL4, CKS1B, MYBL1, SFTA3, H1-5, CLGN, TOE1, RANBP1, PMAIP1, CENPU, ARHGAP19, PLIN5, MRPL45P2, ABHD15, SAPCD2, CENPC, POLD1, INCENP, CCDC34,
ESRP1, PRIM1, NCAPG2, IL33, MACIR, SLC9A3-OT1, MYBL2, TIMELESS, NCAPD3, TRA2B, RANGRF, PAICS, SLC20A1, RMI2, NCAPD2, RFC4, GINS3, JPT2, TCF7L1, SRSF1, HAT1, HMGB3P1, POLR2D, ZNF367, SKA1,
ACVR1B, NRARP, BLM, RTKN2, TTF2, SMC4, SPECC1, CBX2, BUB1B, PRC1, CARD8, LIMA1, DTL, SIVA1, RUMY4, PCBD2, CDCA2, FBXO17, CHST14, POLA2, E2F8, FDX1, MND1, MCM7, KNSTRN,
CEP135, MAD2L1, EMC3-AS1, C8orf88, FANCI, USP1, C12orf60, PAGR1, CKS1BP6, SPEN-AS1, CDCA3, H1-2, DONSON, DCLRE1A, HJURP, PHF19, LRR1, DLEU1, RFC3, TUBGCP3, SSH2, KIF20B, FGFR2, HELT, RAN,
PKN3, RFWD3, CEP152, FEN1, CHEK2, ORC1, RAD18, DNM1P35, TRIM59, TRIP13, CDCA4, KPNA2, METTL23, TFDP2, ASF1B, OSTCP2, CENPQ, UBE2T, RPA3, DIAPH2, ING3, ANAPC1, MCM4, CLN6, MXD3,
PLP2, RACGAP1, PKMYT1, LOC389842, RBBP7, METTL15, DNAJC9, GINS4, MYPN, DBF4, SPR, HILPDA, DEPDC1B, CGN, TMPO, CDT1, RFC5, ASRGL1, ZC3H12A, NUDT21, TDP1, CDC14B, GSX2, KIF22, UHRF1,
CKAP2L, NAA50, LOC401777, SEPHS1P4, GEMIN4, C19orf48P, MTHFD1, ABCC6, DIAPH3, RRM1, TYMS, SDHD, OSTCP1, CKLF, XKRY, GPANK1, ATL3, SPDL1, RASA4CP, SGK3, CHAF1B, FAM111B, PPP1R35, MYO1B, RRP1B,
STEAP4, MAP3K8, AKNAD1, CKB, IMPA2, TRIOBP, SACS, ACSM3, CKAP2, CDC25B, NRM, RBL1, NUP210, CIP2A, CBX5, TCEA3, CENPM, BUB3, POLQ, APBB2, STX10, CMKLR2, H2AX, LGR4, ZNF511,
DEPDC1, RPL39L, RFC2, KNL1, HADH, STEAP1, AK3, NCAPH, ARL6IP1, WDR62, BEST3, TP53I13, STK17B, EMG1, FADS1, KBTBD12, GINS2, POC1A, HYI, CEP192, LNPEP, ING5, LOC729915, MBOAT1, RAD54L,
ELP5, MIS18BP1, DKC1, NDC1, TMEM237, SHCBP1, H4C4, MRPL58, SUV39H1, RNF115, LOC727803, PRMT3, CHEK2P2, GNGT1, RPP14, DLL1, TRAIP, MTCL1, UNC50, CENPE, ARHGEF39, ERH, NR2E1, CKS2, CCDC71,
FZD5, OSTC, SPC25, HROB, SUV39H2, GDF5, UBE2E1, GMNN, CDKN2C, LMAN2, MCM6, EED, PPP2R5C, FAM117A, CDK4, MSH5, SLC25A5, CD99P1, KMT5A, RPP25L, DCAF7, STIL, ANP32E, RPLP0P2, ERLIN1,
H4C1, CDCA8, ELOVL1, RAD51AP1, PUF60, ANP32A-IT1, CEP43, AOPEP, TCF19, CENPF, BLOC1S5, PNRC2, MBD2, CHRAC1, EME1, ATP13A5, SMC2, BEND7, AK4, FAM162B, ARL6IP6, ATAD2, LOC730101, DHFR, TRMT5,
ITGB3BP, TIPIN, DDX39A, SLC2A4, MTAP, GEN1, HMGB3P30, E2F1, MTFR2, ZNF76, GZMH, ESCO2, PID1, NUP35, CDC25A, BCL7B, ITGB1BP1, ZWINT, CCNB1, CCNF, BSG, C1GALT1C1, IKBIP, AURKB, EXOSC2,
CCDC18, INTS14, ATXN3, HERC5, RBBP8, MAGOH, ACY1, MIS18A, TOP1MT, ELOVL5, LSM5, DDX11, HMGN2P46, POM121L9P, VEPH1, CAPN2, CDK1, H4C2, MGME1, TOX3, SAP30, CDC7, KIF11, SNRPC, DYNC2I2,
CDC6, EXOSC3, PIF1, CAD, SPC24, ZSWIM9, SEPHS1, MPDU1, LRRC42, CENPI, TPX2, NAGA, PM20D2, PDIA6, SNRPB, SNX5, NUF2, MZT1, CTNNAL1, IQGAP3, SFXN2, HACL2, RAD51, TYMSOS, PBK,
LMNB1, AK2, RLIG1, ANKHD1, NDE1, ASH2L, ASCL1, ADORA2B, C5orf34, WWTR1, NUP205, MSH6, KIF14, SKA3, TMEM123, FXYD3, NKX2-1, RRM2, MCM8, ZNF212, RNASEH2C, COL9A1, KNTC1, P4HB, MCM2,
EXOSC8, DEGS1, DSN1, STAG2, PLPBP, HELLS, DEK, RNF222, CA2, VAX1, H1-3, TRERF1, COMMD4, PPP4R1, DPY19L2, MOB3B, TMBIM6, LTBP3, SP3, CDC14C, BUB1, GFRA3, ALYREF, SZRD1, TRAF2,
DNA2, FAM111A, FIRRM, SLC1A5, TMEM45A, CHEK1, TROAP, HMGB3P27, HAUS8, BTN2A3P, FANCA, DDIAS, LOC399815, CCDC15, CERS2, FIGNL1, RHPN1-AS1, OGFR, DERA, HSPA13, IKZF5, BORA, NEK2, RORB, H3C7,
CEP55, ADAMTSL1, DERL3, KIFC1, SHMT2, HMGN2P15, TSPAN12, POLE2, ECI1, NUP155, ING1, SLC25A24, LOC392352, DSCC1, ESPL1, TTK, GALNT5, RRP7BP, SAP30L, LIN9, STARD7, LOC401127, VSIG10, CNIH4, CEP44,
RMDN3, CNTRL, MIR1915HG, HAUS4, XRCC5, SLC71A3P, SACK1D, KIF23, ANKHD1-EIF4EBP3, IGF2BP1, FBXO43, RHOBTB3, IFT25, UBE2S, HAUS7, EIF4A3, UQCC3, LOC402644, DNAJA1, BTN1A1, FUZ, POGLUT3, EXO1, ELL3, NASP,
USP28, CLDN19, PROM1, ASPM, TMCO4, POLD3, HINT2, CDC14A, CDC25C, CDCA7, ITPKA, AEN, SLC4A8, TBC1D8B, PARP1, KCNJ5-AS1, ZW10, CDC45, SMIM10, NUP62CL, ANAPC11, SOX2-OT, IPPK, CHTOP, DRC8,
MCM10, BRD7P3, CENPN, NR1D2, CENPA, HSPA1B, TMEM14B, SLC43A3, PLAGL2, KCTD9P6, BTG3, HMGB3P24, NEMP1, PCNP, WDR53, SMC3, PA2G4, SEPTIN10, TUBB4B, SGO2, NUDT5, MTM1, NFATC3, NSMCE4A, SHMT1,
NUSAP1, LOC145837, NCAPH2, GHR, H2AC4, LOC643387, MELK, SLC44A1, PLK1, MED4, SLC29A1, WDHD1, MASTL, REEP4, SYCE2, BRCA1, FBLN5, H4C8, CENPK, EMC9, WNT16, RPA4, SLFN11, MRPL23, KANSL3,
ZNF816, XAGE3, PHC3, TMX1, LOC100128361, TMEM60, CPAP, DLX1, RSRP1, STAP1, SRSF6, HLA-DPB1, ECT2, TJP2, SLC7A3, STAG1, CHCHD2P6, SPAG5, SKP2, TMEM14C, MESD, ACADM, DLX2, PPP1R13L, MAP3K20,
ADA, TSEN54, GABPB1, MANEA, PRR34, ZNF620, GMCL1, RFT1, TMEM263, PPM1D, POLDIP3, RPN2, KIF4A, CTDSPL2, TK1, JADE1, OR6V1, TMED5, HAUS3, HMGN2, DZIP1L, MSI2, SCARNA17, GTSE1, NDC80,
NMU, LINC01120, RAD1, TACC3, MCMBP, GINS1, EEF1AKMT2, ZNF83, CEP83, ZP2, TMEM253, FANCB, U2AF1, PABPC4L, PDGFD, MEPCE, CCDC28A, SLC39A8, H2AC13, RP2, GSC, DBF4B, MLEC, THSD4, SASS6,
APOBEC3B, DMC1, SP1, HNRNPD, FGD3, TREX1, CCNA2, ZNF410, DARS2, SPOPL, SEC11A, GLO1, LBR, AS3MT, C1orf56, SCCPDH, SOX2, NBPF22P, BARD1, MRM2, ICMT, USP18, TMEM38B, LAG3, RNF130,
SLC25A5P1, LOC728819, PROSER3, ZBTB9, GAR1, HMGB3, CALCOCO2, BTN3A2, LOC100132705, MOCOS, AURKA, CLDN17, SLC38A2, PSIP1, TFRC, NAXE, ILDR1, TAS2R45, GK3, TRIM6, MTRFR, MKI67, GLRX5, MCM3, ASAP1,
RRP7A, C2orf72, ERI2, SFMBT1, HMGB3P6, SREBF1, ZHX2, H3C2, CHIC2, TUBA4B, RAB5IF, GTF2H2B, NUAK2, UBE2CP4, ZBTB40, CACNG6, ASAP1-IT1, CDYL, TOP3A, POFUT3, RCN2, SNRPA1, TOP2A, SRSF7, NEDD1,
EXOSC9, IGFLR1, ATP1B3, IDH2, PIMREG, GADD45G, AHSG, NUP107, ZFP36L2, NUCKS1, SOX1, CENPW, C11orf96, LOC401098, RRS1, NUP153, TMEM97, TSFM, DPY19L4, MAGOHB, ACAA2, CCDC138, ATAD5, CALML4, SELENON,
ANGPT1, METTL21A, MMRN1, SLC9A4, FANCD2, COQ9, COLGALT1, SPOUT1, TEF, FAM120C, TEX30, DDOST, MRPL57, EPHX2, LOC100506282, CEP76, CDC20, CP, GPC6, TMEM11, GLI4, NUP54, CPSF1, WDR5, CCR3,
PRDM16-DT, LYPD2, ZNF219, AASS, KRTAP8-1, CNPY3, SNRPD3, OGFOD3, CYREN, PSMC3, LYSET, LARP4, NGDN, GPR18, WNK1, B4GALT4, EVC2, AIF1L, ZNF808, ACSF3, CDKN3, RBMX, TMEM107, KIF18A, ARHGEF19,
RXRA, NMNAT3, MICB, BRCA2, PYGL, LRP11, CCDC8, TTC32, HPS5, THAP7, S100PBP, LRRC18, VPS37A, PGRMC2, TXNDC12, TMEM39B, HAUS1, ENPP1, GMPS, HACD4, CCNL1, CDCA5, MTRF1, DCLRE1C, PRIMPOL,
NELFE, CUTC, PPP1CC, MORC4, DDB2, FANCC, POU3F4, TCF3, LRRCC1, C4orf46, ZNF660, SNRPG, ETAA1, BIRC5, NPM1P39, NUDT1, COL2A1, CDKN2A, CCND2, DLEU2, CLIC4, ATP9B, PRDX6, HMGB3P22, RPL3,
RFXAP, MANF, DTX3L, RCC1, RDM1, ZNF180, ORAI1, HSPA2, KCTD9, UCP2, RAD54B, KIF15, ELF2, TMEM79, KIF20A, UBTD2, NPAT, ZNF663P, DCPS, HSD17B11, PIK3R4, RBM15, OPA1, CTCFL, SLC25A38,
RCC2, PHF10, NUP98, RCCD1, LOC643997, MID1IP1, LSM6, OTX2, HORMAD2, TLCD3A, MELTF, RPN1, DUS3L, HASPIN, MRPL14, TMC5, GPR35, MMS22L, PI4K2B, ST8SIA5, CD82, NUDT12, RPUSD1, AXL, SMCHD1,
CCDC121, AGO2, LRCH3, PTGES3, PIP, GINM1, PHYHD1, AGA, UBE2C, HNRNPKP3, PLBD1, SLC31A1, DNAJB1, MAD2L2, GGH, MUTYH, EIF2D, ZNF232, SCRN2, MRPL17, ZC3H13, PHF5A, PUDP, XPO4, CEP83-DT,
IKBKB, GMCL2, FOXM1, YEATS4, SPMIP3, TMEM209, CBX4, LOC100288788, G3BP1, ARSD, KDELR2, TP53, SPIN4, PRIM2, DESI2, TRIM4, PIM1, HNRNPA2B1, E2F3, MIS12, ATG4C, NANOGP1, ZGRF1, PON1, CEACAM22P,
TRIM56, RPS7, UNG, SDHAF3, GON7, RIPK1, SPCS2, NUP160, AKT1S1, DGKB, TFAMP1, PRDX4, SLBP, LSM4, TBL2, DNAJA3, UNC119B, TMCO6, NUP37, SFT2D3, PPWD1, CHRND, AJUBA, ZNF473, ANG,
PCLAF, BRIX1, UMOD, NADK, ISCA2, RARRES2, ANXA5, ASPRV1, PIGM, HNRNPU, LIX1, IPO9, ENO4, E2F7, NEIL3, ALKBH1, NDUFA6, LIPG, FKBPL, RWDD3, GALNT4, ESX1, AKR7A3, HSPA14, KIF2C,
KIAA0319L, CHTF18, LOC441722, APAF1, IFRD2, MYCBP, LOC79999, MRPS16, VEZF1, LOC100134173, PCK2, SAFB, PHKA1, EFNA4, TIMM21, LIPT2, BTC, IGSF11, ZNF578, ECRG4, MORN1, UBXN2A, FAM25C, RCL1, TMEM243,
SCML1, LNPK, SLC16A10, ALKBH2, MCM9, ZNF670, LITAF, NUDCD2, MRPL9, MRPS14, IL17RC, DHODH, ISCU, ITGAV, DSG2, RAD51B, HNRNPK, XPO1, MTHFD2, TIMM10, HSP90B1, RPE65, FPGS, CDC23, NGLY1,
CINP, CIAO2A, TICRR, CDK5RAP2, TEX15, MAT2B, PCGF6, NSD2, URI1, NNAT, RGR, H2BC3, ZNF788P, H3C4, EMP2, DPF2, PRXL2C, TCEAL9, CDO1, SFT2D2, ZCCHC9, FGF14-AS2, NOTCH3, AKR7L, NR2E3,
PDLIM3, DNMT1, AIDA, H2AC11, ZSCAN10, RNASE4, PLCXD1, NKPD1, METTL1, TTLL4, TUBA1B, KRTAP1-4, TMEM179B, FGFR1, NEK4, DOCK11, KHNYN, LIN52, MRGPRG-AS1, SNX20, CEP57L1, HPR, CENPH, GPC1, ARHGEF40,
CCNB2, CEP350, SAMD13, P3H1, SPTLC1, BST1, KIF13A, H1-1, PIGF, CPN2, SOX8, CDC42EP4, MIR924HG, CPXM1, RNF149, ROR2, H4C13, DCXR, RHOQP3, C18orf54, EFCAB11, IER3IP1, EFCAB14, LIMS1, HS2ST1,
STRIP2, ADRB2, ATRAID, ALDH6A1, METTL14, MSH2, RIBC2, CASP8AP2, H2AC19, PARP4, RARRES1, SCYL3, LYAR, TBC1D31, TC2N, F5, MICU2, ARL6IP4, TIAL1, H3C10, MMP9, ERLEC1, HSD17B8, SLC7A11, ALG14,
CHCHD2, LOC90834, UMAD1, SPART-AS1, TP53BP2, GCDH, PIK3R5, ENKD1, ANKK1, SMTN, MEST, ALMS1, EPCIP-AS1, IQCF2, NPM1, LOC220729, G2E3, HMGN1, BRD7, PRELID3B, WASF2, AKR7A2, LOC341378, TMEM116, TWSG1,
KRABD5, ITFG2, ZIK1, NSUN7, CENPV, HMGB2, RNF13, ACACB, ERCC6L, OR6M1, RHOA, CHST9, OTUD4, OLIG2, TLR3, PSME4, SNTB2, UBIAD1, NXT1, CLIC1, USP39, H2AB2, MDK, UBE2D3, SIN3A,
DENND6A, MRPL13, HLA-F, ARL2BP, OTULIN, RAB27A, AIRIM, EZH2, PTPN13, APRT, PPA2, STOML3, PTCH1, LINC00997, NUDT9, PIGN, SAMD9, PRMT2IP, CREB3L2, H2AB1, WDR76, ANKFY1, SPTSSA, RTTN, FAT1,
PLA2G3, ALG5, GTF3C4, ZSCAN5A, ZNF321P, DLGAP5, ZNF536, DHX15, DNAAF3, PCCB, RNFT1, SPART, NEMP2, ABCD4, SPON1, SFR1, ARL1, ECHDC2, LOC728327, RBM23, MPST, RIF1, MDC1, PPM1B, FOLR1,
TEDC1, SSR1, CD164L2, TMEM256, TMSB15A, SEMA5A, MBNL3, SCARA3, SKIC8, GANAB, GUSB, OR51G1, PRDX3, HNRNPF, FLNA, PRAC1, RECK, ABAT, BRD8, DHFR2, CIAO1, CMC2, CDH2, PAXIP1, GCA,
ACP1, CORO1C, ISY1, ANKRD10, NAP1L1, MUL1, ATOSB, SALL1, BRIP1, CYB5R5, SUZ12, TOMM5, C21orf58, MAGT1, TYK2, LOC729088, SMARCAL1, KEAP1, ENY2, FANCM, DLL3, ANXA2P1, PRELID2, EIF4BP3, EMP3,
GSTA3, DPM3, POLR1H, METTL25B, H1-10, HMSD, E2F2, WEE1, TPM2, CD2AP, TMEM223, COL1A2, SYDE2, OMA1, VEGFA, NUP214, C22orf39, TGIF2, DPEP1, CIB1, HMMR, DOK1, HSPD1, CIMIP1, TOB2P1,
IFIH1, FOLR3, EPHA4, H3C8, PSRC1, IL18R1, DET1, OSGEP, SRSF4, GIN1, GATC, TMEM165, MRPL33, TRIP6, SPANXA2-OT1, SLC16A1, SNX1, PAM, SMIM30, ERI1, DERL2, FBLN1, ABI2, NWD1, KLHL23,
DPP7, YBX3, GRAMD1C, TOR1AIP1, ABHD4, BTN2A2, H6PD, M6PR, PLAUR, RFC1, USP44, QTRT2, RAX2, IFT122, GPX7, MZB1, STOML2, PHKA2, CCND3, JRKL, ELMOD3, IGFBP7, RNF114, IPO5P1, CHD1,
H3C12, LSM14A, CTDSP1, TAPBP, STARD9, TTLL5, TPM4, SMO, PTTG1, PRADC1, DORIP1, PPIAP31, BCCIP, CHD1L, WNT5A, TMEM87A, MRTO4, CTAGE9, DUS2, ZNF662, PDCD7, FLJ38668, SNRNP25, GALK2, SRRT,
IGF2BP3, ZNF256, PPIAP26, SMARCA5, RAD21, ARL5A, ZNF773, PALS1, PTTG2, SFRP2, UBE2R2, HNRNPM, PTTG3P, RAD51C, TMEM255A, PROSER1, ZSWIM5, PRKD1, BAG4, PRORP, CNBP, ZBTB25, APOBEC3D, ZNF830, MRPL42,
HNRNPA1P60, CIBAR2, PERM1, CMTM6, QKI, POLR3K, GUCD1, LINC00900, GSX1, TMEM218, ARF6, CPSF6, SFT2D1, ABCB10, LINC00307, UBXN7, PDPN, SUCLG2, LRRC58, KIAA2013, SMUG1, ARL13B, TCTN1, FAM120A, KIAA0753,
ALDH16A1, AADACL4, MNS1, KCNS3, CMTM3, SYVN1, SPINK8, ZBTB14, CYP20A1, MLLT10, ADAM15, RBP7, UMPS, CREB5, RNF135, CBR4, TCTN3, TEDC2, SOD3, CTSV, STK26, KAT2B, KMT5C, SPAG9, CCDC47,
CD151, ZNF766, AGTRAP, ATP1A1-AS1, PIP5K1B, DNAH9, PTER, PHTF1, GBA1, SNAPC1, LOC440311, PFN4, SNX25, HDAC1, STAT1, OR52B4, SLC39A4, LMF1, SRSF9, IFIT1, P2RX4, RELL1, MGAT2, IFT70B, MFNG,
ASB1, AP3B1, NES, DHRS3, RBM17, GPBP1L1, CEP112, LOC727820, PCNX4, SPPL2A, LINC00661, CEP131, AGFG2, IL17A, HNRNPR, ANLN, DNAI3, VAMP3, APPBP2, EIF3M, C20orf181, RPA1, PRPF38A, PPP1R1C, PIH1D1,
VBP1, FEZF1, NIM1K, ADAM9, PATL2, GUCY1B2, PABIR2, H4C9, CEP20, C5, PLSCR1, LOC100289060, JMJD6, GLT8D1, GALM, SOAT1, NT5C2, BAZ1A, OR5T2, DLX5, ATPAF1, BKGD, TYW3, GLA, EPB41L4A-AS2,
COCH, SHBG, FBLN7, SEM1, THOC6, LZTS2, ICE2, BCL2L12, C1orf35, IQGAP1, USP41P, HDLBP, IVD, MED18, OSGEPL1, DENND5A, CEP70, TONSL, MMP14, CBR3, SPA17, SNRPF, HACE1, NFKBIZ, METAP1D,
AMT, FZD2, SKA2, XPOT, DNAI1, BCHE, VWA8, MRPL11, ZZZ3, PAEP, HIGD2A, IMMP2L, ARSA, EBLN2, AFG2A, SH3BP4, XRCC2, LOC442293
